microRNA set: SLC2A9
Species: Homo sapiens
Database: miEAA, miRTarBase mature

microRNAs (16):
- hsa-miR-1224-3p
- hsa-miR-1260a
- hsa-miR-1260b
- hsa-miR-1264
- hsa-miR-188-3p
- hsa-miR-3156-3p
- hsa-miR-33a-3p
- hsa-miR-4307
- hsa-miR-4446-5p
- hsa-miR-4643
- hsa-miR-466
- hsa-miR-4778-3p
- hsa-miR-4789-3p
- hsa-miR-5691
- hsa-miR-6740-3p
- hsa-miR-6805-3p
